microRNA set: monoubiquitinated histone deubiquitination (GO:0035521)
Species: Mus musculus
Database: miEAA, GO Annotations indirect mature

microRNAs (48):
mmu-let-7b-5p mmu-miR-1187 mmu-miR-1195 mmu-miR-1198-5p mmu-miR-1199-5p mmu-miR-149-5p mmu-miR-15a-5p mmu-miR-1896 mmu-miR-1933-5p mmu-miR-1954 mmu-miR-1970 mmu-miR-26a-5p mmu-miR-298-5p mmu-miR-3089-5p mmu-miR-3093-5p mmu-miR-3102-3p mmu-miR-326-3p mmu-miR-329-3p mmu-miR-330-5p mmu-miR-340-5p mmu-miR-342-3p mmu-miR-3473c mmu-miR-362-3p mmu-miR-377-3p mmu-miR-433-3p
mmu-miR-466a-5p mmu-miR-466d-5p mmu-miR-466e-5p mmu-miR-466f-3p mmu-miR-466g mmu-miR-466i-3p mmu-miR-466i-5p mmu-miR-466k mmu-miR-466l-5p mmu-miR-466m-3p mmu-miR-466o-3p mmu-miR-466p-5p mmu-miR-511-3p mmu-miR-511-5p mmu-miR-5135 mmu-miR-532-5p mmu-miR-599 mmu-miR-665-3p mmu-miR-692 mmu-miR-706 mmu-miR-709 mmu-miR-7b-5p mmu-miR-804
